Gene set: cisapride CTD 00007347
Species: Homo sapiens
Database: Enrichr library DSigDB
Set type: genes related to a drug: targets, kinase assay hits, perturbation signatures and literature links
Resource: http://tanlab.ucdenver.edu/DSigDB/DSigDBv1.0/

Genes (16):
ABCB1, ABCB11, CYP1A2, CYP2C19, CYP2C9, CYP2D6, CYP3A4, DRD3, HPSE, HTR4, KCNH2, LYPLA2, PREPL, SCN5A, SLC22A2, UBE2N
